# Extraadrenal pheochromocytoma

Organism: Homo sapiens
Source: Human Phenotype Ontology gene annotations

Pheochromocytoma not originating from the adrenal medulla but from another source such as from chromaffin cells in or about sympathetic ganglia.

Genes with this phenotype in their diseases (17):
- DLST (dihydrolipoamide S-succinyltransferase): Hereditary pheochromocytoma-paraganglioma (ORPHA:29072, very frequent)
- DNMT3A (DNA methyltransferase 3 alpha): Sporadic pheochromocytoma/secreting paraganglioma (ORPHA:276621, very frequent)
- EPAS1 (endothelial PAS domain protein 1): Sporadic pheochromocytoma/secreting paraganglioma (ORPHA:276621, very frequent)
- FH (fumarate hydratase): Hereditary pheochromocytoma-paraganglioma (ORPHA:29072, very frequent)
- KIF1B (kinesin family member 1B): Hereditary pheochromocytoma-paraganglioma (ORPHA:29072, very frequent)
- MAX (MYC associated transcriptional regulator X): Hereditary pheochromocytoma-paraganglioma (ORPHA:29072, very frequent)
- MDH2 (malate dehydrogenase 2): Hereditary pheochromocytoma-paraganglioma (ORPHA:29072, very frequent)
- NF1 (neurofibromin 1): Hereditary pheochromocytoma-paraganglioma (ORPHA:29072, very frequent)
- RET (ret proto-oncogene): Hereditary pheochromocytoma-paraganglioma (ORPHA:29072, very frequent); Sporadic pheochromocytoma/secreting paraganglioma (ORPHA:276621, very frequent)
- SDHA (succinate dehydrogenase complex flavoprotein subunit A): Hereditary pheochromocytoma-paraganglioma (ORPHA:29072, very frequent)
- SDHAF2 (succinate dehydrogenase complex assembly factor 2): Hereditary pheochromocytoma-paraganglioma (ORPHA:29072, very frequent)
- SDHB (succinate dehydrogenase complex iron sulfur subunit B): Hereditary pheochromocytoma-paraganglioma (ORPHA:29072, very frequent); Sporadic pheochromocytoma/secreting paraganglioma (ORPHA:276621, very frequent); pheochromocytoma/paraganglioma syndrome 4 (OMIM:115310, 5/9)
- SDHC (succinate dehydrogenase complex subunit C): Hereditary pheochromocytoma-paraganglioma (ORPHA:29072, very frequent); pheochromocytoma/paraganglioma syndrome 3 (OMIM:605373)
- SDHD (succinate dehydrogenase complex subunit D): Hereditary pheochromocytoma-paraganglioma (ORPHA:29072, very frequent); pheochromocytoma/paraganglioma syndrome 1 (OMIM:168000, 12/24); Sporadic pheochromocytoma/secreting paraganglioma (ORPHA:276621, very frequent)
- SLC25A11 (solute carrier family 25 member 11): Hereditary pheochromocytoma-paraganglioma (ORPHA:29072, very frequent)
- TMEM127 (transmembrane protein 127): Hereditary pheochromocytoma-paraganglioma (ORPHA:29072, very frequent)
- VHL (von Hippel-Lindau tumor suppressor): Hereditary pheochromocytoma-paraganglioma (ORPHA:29072, very frequent); Sporadic pheochromocytoma/secreting paraganglioma (ORPHA:276621, very frequent)

Identifier: HP:0006737
Synonyms: Pheochromocytoma, extraadrenal
Parent terms: is a Pheochromocytoma
